Organism: Rattus norvegicus
Source: Rat Genome Database disease ontology annotations
Evidence codes: ISO sequence orthology

Genes annotated directly (2):
- Thrb (thyroid hormone receptor beta): ISO from CTD; ISO from OMIM; ISO from ClinVar PMID:10852467
- Ptger2 (prostaglandin E receptor 2): ISO from ClinVar PMID:25741868

Disease: Generalized Thyroid Hormone Resistance, Autosomal Dominant
Identifier: DOID:9007743
Synonyms: GRTHD; Hyperthyroxinemia, Familial Euthyroid, Secondary To Pituitary And Peripheral Resistance To Thyroid Hormones
Parent terms: is a thyroid hormone resistance syndrome
